GO term: mitotic spindle midzone
Species: Canis lupus familiaris
Database: Gene Ontology annotations
Description: The area in the center of the anaphase spindle consisting of microtubules, microtubule bundling factors and kinesin motors where the spindle microtubules from opposite poles overlap in an antiparallel manner.
Identifier: GO:1990023
Parent terms: is a spindle midzone; part of mitotic spindle
Aspect: cellular component
Evidence codes: IBA biological aspect of ancestor; IEA electronic annotation

Genes annotated directly (5):
- EML1 (EMAP like 1): colocalizes with, IEA
- KIF18A (kinesin family member 18A): is active in, IBA | located in, IEA
- KIF18B (kinesin family member 18B): is active in, IBA
- MAP10 (microtubule associated protein 10): is active in, IBA | located in, IEA
- PRC1 (protein regulator of cytokinesis 1): is active in, IBA | located in, IEA

Genes annotated directly: located in, IEA (5):
RCC2 KIF20B CTTN NUMA1 CENPE
